Cell type: T helper 2(Th2) cell, Polyp
Species: Homo sapiens
Database: CellMarker 2.0
Cell Ontology: CL:0000546
Papers: Single-cell analysis pinpoints distinct populations of cytotoxic CD4 + T cells and an IL-10 + CD109 + T H 2 cell population in nasal polyps. Science immunology 2021 (PMID 34389612)
Tissue: Polyp
Condition: normal

Marker genes (3):
- CD200R1 (CD200 receptor 1): reported as CD200R; experiment (PMID 34389612)
- HPGDS (hematopoietic prostaglandin D synthase): experiment (PMID 34389612)
- TCN1 (transcobalamin 1): experiment (PMID 34389612)
